Organism: Homo sapiens
Source: Harmonizome dataset COSMIC Cell Line Gene CNV Profiles
Set type: cell line
Association: gene-cell line associations by copy number variation of gene across cell lines
Measurement: copy number variation by microarray

Low copy number (23):
GPX4, KIF5C, LYPD6B, STK11, SBNO2, GAREM1, MAGI1-AS1, HEATR5B, ADGRL3, FAM86C2P, MAGI1, CTNNB1, ULK4, KMT2C, TRIM49, LOC642414, PARD3, GSTTP2, GSTT1, LOC391322, FFAR3, PSG4, LOC284344

Gene list: KYSE-270
disease: carcinoma, squamous cell (Cell Line Ontology, CLO_0007131)
